Organism: Rattus norvegicus
Source: Alliance of Genome Resources disease annotations
Evidence codes: IEA electronic annotation

Associated genes (2):
- Mmp9 (matrix metallopeptidase 9): marker via orthology, IEA based on MMP9 (Hsa)
- Trpv3 (transient receptor potential cation channel, subfamily V, member 3): marker via orthology, IEA based on TRPV3 (Hsa)

Disease: rosacea
A cutaneous disorder primarily of convexities of the central part of the FACE, such as FOREHEAD; CHEEK; NOSE; and CHIN. It is characterized by FLUSHING; ERYTHEMA; EDEMA; RHINOPHYMA; papules; and ocular symptoms. It may occur at any age but typically after age 30. There are various subtypes of rosacea: erythematotelangiectatic, papulopustular, phymatous, and ocular (National Rosacea Society's Expert Committee on the Classification and Staging of Rosacea, J Am Acad Dermatol 2002; 46:584-7).
Identifier: DOID:8881
Synonyms: acne erythematosa; Acne Rosacea; acne roscea; Erythematotelangiectatic Rosacea; Granulomatous Rosacea; Ocular Rosacea
Parent terms: is a skin disease
